Organism: Dictyostelium discoideum
Source: Gene Ontology annotations
Aspect: biological process
Evidence codes: IBA biological aspect of ancestor; IEA electronic annotation

Genes annotated directly (2):
- gcA (guanylyl cyclase): involved in, IBA
- sgcA (guanylyl cyclase): involved in, IEA

GO term: cGMP biosynthetic process
The chemical reactions and pathways resulting in the formation of cyclic GMP, guanosine 3',5'-phosphate.
Identifier: GO:0006182
Synonyms: cGMP anabolism; cGMP biosynthesis; cGMP formation; cGMP synthesis
Parent terms: is a purine ribonucleotide biosynthetic process; is a cyclic nucleotide biosynthetic process; is a cGMP metabolic process
